Spinal Cord Involvement
Homo sapiens, Harmonizome dataset DisGeNET Gene-Disease Associations

Link: https://www.disgenet.org/browser/0/1/0/C0748903
Set type: disease
Association: gene-disease associations curated from genetic association studies
Measurement: genetic association by data aggregation from genome-wide association and other genetic association studies

Genes (9):
CALB1 RARS1 COL4A1 SCO2 NDUFA1 HLA-DRB1 SNCA DARS1 DARS2
